Organism: Homo sapiens
Source: Harmonizome dataset GO Biological Process Annotations
Set type: biological process
Association: gene-biological process associations from curated gene annotations
Measurement: association by literature curation

Genes (78):
ANAPC1, ANAPC10, ANAPC11, ANAPC2, ANAPC4, ANAPC5, ANAPC7, BTRC, BUB1B, BUB3, CCNB1, CDC16, CDC20, CDC23, CDC26, CDC27, CDK1, CDK2, CUL1, FBXO5, FZR1, MAD2L1, MAD2L2, PLK1, PSMA1,
PSMA2, PSMA3, PSMA4, PSMA5, PSMA6, PSMA7, PSMA8, PSMB1, PSMB10, PSMB11, PSMB2, PSMB3, PSMB4, PSMB5, PSMB6, PSMB7, PSMB8, PSMB9, PSMC1, PSMC2, PSMC3, PSMC4, PSMC5, PSMC6, PSMD1,
PSMD10, PSMD11, PSMD12, PSMD13, PSMD14, PSMD2, PSMD3, PSMD4, PSMD5, PSMD6, PSMD7, PSMD8, PSMD9, PSME1, PSME2, PSME3, PSME4, PSMF1, PTEN, RPS27A, SKP1, UBA52, UBB, UBC, UBE2C,
UBE2D1, UBE2E1, USP44

Set: regulation of ubiquitin-protein ligase activity involved in mitotic cell cycle
A cell cycle process that modulates the frequency, rate or extent of ubiquitin ligase activity that contributes to the mitotic cell cycle. (Gene Ontology, GO_0051439)
Link: http://amigo.geneontology.org/amigo/term/GO:0051439
